Golgi stack
Caenorhabditis elegans, Gene Ontology annotations

The set of thin, flattened membrane-bounded compartments, called cisternae, that form the central portion of the Golgi complex. The stack usually comprises cis, medial, and trans cisternae; the cis- and trans-Golgi networks are not considered part of the stack.

Identifier: GO:0005795
Synonyms: Golgi cisternae
Parent terms: is a Golgi apparatus subcompartment
Child terms with annotated genes: Golgi cisterna (43)
Aspect: cellular component
Evidence codes: IBA biological aspect of ancestor; IEA electronic annotation; TAS traceable author statement

Genes annotated directly (5):
- gly-20 (Alpha-1,6-mannosyl-glycoprotein 2-beta-N-acetylglucosaminyltransferase): located in, IEA
- nsf-1 (Vesicle-fusing ATPase): is active in, IBA
- uso-1 (Uso1_p115_head domain-containing protein): is active in, IBA
- gly-2 (Alpha-1,6-mannosylglycoprotein 6-beta-N-acetylglucosaminyltransferase): located in, TAS PMID:11937505
- sul-1 (Putative extracellular sulfatase Sulf-1 homolog): located in, IEA

Further genes annotated to more specific terms (43):
- F08A8.5 (Galactoside 2-alpha-L-fucosyltransferase)
- fut-2 (Galactoside 2-alpha-L-fucosyltransferase)
- rab-6.1 (Ras-related protein rab-6.1)
- syx-6 (Putative syntaxin 6)
- gly-13 (Putative alpha-1,3-mannosyl-glycoprotein 2-beta-N-acetylglucosaminyltransferase)
- mig-22 (Chondroitin sulfate synthase mig-22)
- fut-3 (Alpha-(1,3)-fucosyltransferase fut-3)
- rei-1 (Guanine nucleotide exchange factor rei-1)
- gly-14 (Alpha-1,3-mannosyl-glycoprotein 2-beta-N-acetylglucosaminyltransferase)
- gly-12 (Alpha-1,3-mannosyl-glycoprotein 2-beta-N-acetylglucosaminyltransferase)
- F11A10.6 (Transmembrane protein 115)
- vps-52 (Vacuolar protein sorting-associated protein 52 homolog)
- lin-10 (Protein lin-10)
- fut-5 (Alpha-(1,3)-fucosyltransferase fut-5)
- rab-30 (Ras-related protein Rab-30)
- rund-1 (RUN domain-containing protein)
- pst-1 (Adenosine 3'-phospho 5'-phosphosulfate transporter 1)
- tbc-8 (Rab GTPase-activating protein tbc-8)
- sqv-5 (Chondroitin sulfate synthase sqv-5;Hexosyltransferase)
- slc-30A5 (Proton-coupled zinc antiporter SLC30A5)
- galt-1 (Beta-1,4-galactosyltransferase galt-1)
- gos-28 (Golgi SNAP receptor complex member 1)
- hsp-16.1 (Heat shock protein Hsp-16.1/Hsp-16.11)
- hsp-16.11 (Heat shock protein Hsp-16.1/Hsp-16.11)
- golg-5 (Golgin-84)
- rab-10 (Ras-related protein Rab-10)
- pst-2 (Adenosine 3'-phospho 5'-phosphosulfate transporter 2)
- gphr-2 (Golgi pH regulator)
- fut-1 (Alpha-(1,3)-fucosyltransferase fut-1)
- B0205.4 (L-Fucosyltransferase)
- gphr-1 (Golgi pH regulator)
- mob-4 (MOB-like protein phocein)
- fut-8 (Alpha-(1,6)-fucosyltransferase)
- gbf-1 (Golgi-specific brefeldin A-resistance guanine nucleotide exchange factor 1 homolog)
- sqv-1 (UDP-glucuronate decarboxylase)
- fut-6 (Alpha-(1,3)-fucosyltransferase fut-6)
- golg-2 (Golgin subfamily A conserved domain-containing protein)
- ugtp-1 (UDP-galactose translocator 1)
- hid-1 (Protein HID1)
- rab-6.2 (Ras-related protein rab-6.2)
- sar-1 (Small COPII coat GTPase SAR1)
- svh-11 (Putative galactoside 2-alpha-L-fucosyltransferase svh-11)
- rab-11.1 (Ras-related protein rab-11.1)
